# ZNF79 (zinc finger protein 79)

Organism: Homo sapiens
Source: DoRothEA, low-confidence levels D and E
Confidence scale: A (highest, curated) to E (lowest, predicted from motifs or co-expression)

Confidence E, positive mode of regulation (162):
ABRAXAS2, ADSL, ALG1, ALKBH4, ATMIN, BAZ1B, BCL9, BRAP, BRF2, BRPF1, C6orf47, CBLL1, CCT7, CENPBD1P, CHAMP1, CHD8, CHTF8, CLP1, CLPTM1, COA7, COPS4, CPSF3, CSTF1, CSTF2T, CUL2,
DCAF1, DCLRE1B, DDB1, DDX28, DOLK, DYNC1H1, EID2, ELP3, ERCC4, EXO5, FBXW8, GBA1, GCC1, GEMIN5, GLYR1, GPATCH3, GPKOW, GSPT2, GTF2E1, GTF3C4, HARBI1, HAUS2, HPS6, ICE1, IFT70A,
INO80, INTS12, INTS5, IPO9, KBTBD4, KEAP1, KTI12, LCMT2, LRRC47, MAD2L1BP, MED1, MFAP1, MIEF1, MOCS3, MPHOSPH10, MRM2, MRPL44, MRPL49, MTOR, MUL1, NCOA5, NIF3L1, NOP9, NUP155, OSBPL11,
PALB2, PARS2, PHF23, POLR2B, POLR2D, POLR3C, POP4, PPP1R8, PRPF6, PSMC2, PSMD2, RBBP4, RBM15B, RIOK2, RIOX1, RNF123, RNF25, RNF31, RPL7L1, RPP38, RPUSD2, SAE1, SART3, SDAD1, SEC24C,
SENP1, SEPHS2, SLC35F6, SLC7A6OS, SMG8, SNW1, SPCS1, SRRD, TACO1, TADA2B, TBL2, TERF2, TFIP11, THADA, THUMPD3, TIGD6, TIMM22, TMEM186, TP53, TP53RK, TPR, TRIM32, TRIM35, TRMT10C, TRMT5,
TSPYL5, TTF1, TTI2, TWNK, TXNDC9, TYW2, UBIAD1, UGGT1, UMPS, USP39, UTP3, VIRMA, VPS18, WDR53, WDR82, ZBTB39, ZBTB49, ZC3H10, ZDHHC5, ZIK1, ZNF134, ZNF2, ZNF234, ZNF324B, ZNF35,
ZNF398, ZNF408, ZNF416, ZNF45, ZNF526, ZNF574, ZNF613, ZNF622, ZNF646, ZNF689, ZNF7, ZNF778
